positive regulation of ruffle assembly (GO:1900029)
Mus musculus, miEAA, GO Annotations indirect mature

microRNAs (9):
mmu-miR-340-5p, mmu-miR-30e-5p, mmu-miR-297a-5p, mmu-miR-590-5p, mmu-miR-21a-5p, mmu-miR-5104, mmu-miR-26a-5p, mmu-miR-15a-5p, mmu-miR-466l-3p
